Organism: Homo sapiens
Source: Enrichr library BioPlex 2017
Set type: proteins that physically interact with the named protein or belong to its complex
Resource: http://bioplex.hms.harvard.edu/

Genes (54):
- ANGEL1 (angel homolog 1)
- APOBEC3F (apolipoprotein B mRNA editing enzyme catalytic subunit 3F)
- ATXN2 (ataxin 2)
- CASC3 (CASC3 exon junction complex subunit)
- CLK2 (CDC like kinase 2)
- DNAJB4 (DnaJ heat shock protein family (Hsp40) member B4)
- DNAJB5 (DnaJ heat shock protein family (Hsp40) member B5)
- DUSP11 (dual specificity phosphatase 11)
- ELAVL2 (ELAV like RNA binding protein 2)
- FAM120A (family with sequence similarity 120 member A)
- HELZ2 (helicase with zinc finger 2)
- HERC4 (HECT and RLD domain containing E3 ubiquitin protein ligase 4)
- HNRNPC (heterogeneous nuclear ribonucleoprotein C)
- HNRNPL (heterogeneous nuclear ribonucleoprotein L)
- HNRNPR (heterogeneous nuclear ribonucleoprotein R)
- HNRNPUL2 (heterogeneous nuclear ribonucleoprotein U like 2)
- IGF2BP3 (insulin like growth factor 2 mRNA binding protein 3)
- JMJD4 (jumonji domain containing 4)
- KIF23 (kinesin family member 23)
- LARP1 (La ribonucleoprotein 1, translational regulator)
- LARP1B (La ribonucleoprotein 1B)
- MKRN2 (makorin ring finger protein 2)
- MKRN4P (makorin ring finger protein 4, pseudogene)
- MOV10 (Mov10 RNA helicase)
- MRPL45 (mitochondrial ribosomal protein L45)
- PABPC4 (poly(A) binding protein cytoplasmic 4)
- PATZ1 (POZ/BTB and AT hook containing zinc finger 1)
- POLR3B (RNA polymerase III subunit B)
- PPHLN1 (periphilin 1)
- PTCD1 (pentatricopeptide repeat domain 1)
- RALY (RALY heterogeneous nuclear ribonucleoprotein)
- RBMXL1 (RBMX like 1)
- SACK1H (scaffolding CK1 anchoring protein H)
- SAFB (scaffold attachment factor B)
- SAFB2 (scaffold attachment factor B2)
- SIPA1L2 (signal induced proliferation associated 1 like 2)
- SLTM (SAFB like transcription modulator)
- SRSF10 (serine and arginine rich splicing factor 10)
- SRSF8 (serine and arginine rich splicing factor 8)
- STRBP (spermatid perinuclear RNA binding protein)
- SYNCRIP (synaptotagmin binding cytoplasmic RNA interacting protein)
- THRAP3 (thyroid hormone receptor associated protein 3)
- TRA2A (transformer 2 alpha homolog)
- UPF1 (UPF1 RNA helicase and ATPase)
- YARS2 (tyrosyl-tRNA synthetase 2)
- YTHDC1 (YTH N6-methyladenosine RNA binding protein C1)
- ZC3H11A (zinc finger CCCH-type containing 11A)
- ZC3H3 (zinc finger CCCH-type containing 3)
- ZCCHC3 (zinc finger CCHC-type containing 3)
- ZFR (zinc finger RNA binding protein)
- ZNF318 (zinc finger protein 318)
- ZNF326 (zinc finger protein 326)
- ZNF638 (zinc finger protein 638)
- ZNF644 (zinc finger protein 644)

Set: APOBEC3D
